Signature: StemCell_Shaughnessy05_19genes
Species: Homo sapiens
Database: GeneSigDB
Description: Table Ib. Quartile 1 gene probe sets satisfying FDR 2.5% cutoff ^Correlation between each gene's log-scale expression and the CKSIB amplification index (N = 197  all patients with both GEP and FISH Iq21). Blank cells correspond to correlations with P >0.05.  *Correlation between each gene's log-scale expression and CKSIB log-scale expression (N =351  all patients with GEP). Rows with CKSIB |r| > =0.4 are formatted bold.  **Correlation between each gene's log-scale expression and the PCLI (N =305  46 patients are missing PCLI).  ***Multivariate proportional hazards regression of overall survival on extreme quartile expression (Ql or Q4) for each gene  adjusted for FISH 13 80%  cytogenetic abnormalities  B2M >4  CRP >4  ALB <3.5 and PCLI (N =277  74 patients are missing at least one measurement; see the supplemental methods for details).
Tissue: Stem Cell
Study organism: Human
Platform: affy_U133Plus2
Source paper: PMID 16188652, table1b1

Genes (16):
- AHCYL1 (adenosylhomocysteinase like 1)
- AP003774.7
- ARHGAP29 (Rho GTPase activating protein 29)
- CLCC1 (chloride channel CLIC like 1)
- CTBS (chitobiase)
- FUCA1 (alpha-L-fucosidase 1)
- GNG10 (G protein subunit gamma 10)
- ITPRIP (inositol 1,4,5-trisphosphate receptor interacting protein)
- LTBP1 (latent transforming growth factor beta binding protein 1)
- PNPLA4 (patatin like domain 4, phospholipase and triacylglycerol lipase)
- RP3-468B3.3
- SLC48A1 (solute carrier family 48 member 1)
- TAF13 (TATA-box binding protein associated factor 13)
- TRIM13 (tripartite motif containing 13)
- TRIM33 (tripartite motif containing 33)
- UBE2R2 (ubiquitin conjugating enzyme E2 R2)
